Set: MP_ABNORMAL_VITAMIN_C_LEVEL
Species: Mus musculus
Database: MSigDB 2026.2.Mm, Mammalian Phenotype Ontology
Description: any anomaly in the concentration of L-ascorbic acid (vitamin C), which is a common co-factor and has anti-oxidant activities in many species
Exact source: MP:0011229

Members (7):
Slc23a2, Rgn, Akr1a1, Aldh1l2, Slc23a1, Gulo, Akr1b1
